Set: PMC7966680-mmc2.xlsx-Tfh Signature-Up
Species: Homo sapiens
Database: Enrichr library Rummagene signatures
Study: PMC7966680
Set type: gene sets mined from supplementary tables of open-access papers
Resource: https://rummagene.com/

Labelled up (99):
PASK, SNX29P2, CASP8AP2, NR4A2, TTC39C, DENND2D, PCNX2, EOLA1, BORCS5, MAF, RASSF6, ACP5, ST8SIA1, ELMO1, NUCB2, TOX, LDOC1, CXCR5, CLEC2D, SMCO4, NAB1, ANKRD55, MAN2A1, CD27, TNFAIP8,
RAPGEF6, FKBP5, TIFA, BLVRA, GLMP, TIGIT, CERKL, HIVEP2, SIRPG, ZBTB38, MAGEH1, LIMS1, TLR1, CDK5R1, MGAT5, CEMIP2, TXK, DGKA, LMO7, TLK1, SERINC5, FYB1, RHOH, KCNN4, AQP3,
TPR, GPR183, APBB1IP, HPCAL4, HIF1A, TCF7, ICA1, HAUS8, AP3M2, MAP3K5, IRAG2, PIM2, TBC1D4, TSHZ2, GLCCI1, PLAC8, EOLA2, RAPGEF1, ITGA4, FYN, SNX29, SSH2, MBOAT1, RIC3, APIP,
TMEM156, CD59, SPON1, SIRPB1, DCBLD1, IL6R, GAS6, VSIG1, ARHGEF3, FCMR, KLRB1, TRPS1, TMEM45B, TRIB2, PDGFB, NIPAL2, DZIP3, TULP4, GZMM, IKZF3, DNAI2, MAP3K4, TENM1, OFD1
